Organism: Mus musculus
Source: Gene Ontology annotations
Aspect: biological process
Evidence codes: IBA biological aspect of ancestor; IDA direct assay; IEA electronic annotation; IGI genetic interaction; IMP mutant phenotype; ISO sequence orthology; ISS sequence or structural similarity

Genes annotated directly (53):
- Bad (BCL2-associated agonist of cell death): involved in, ISS; ISO; IEA
- Bmp4 (bone morphogenetic protein 4): involved in, ISS; IEA; ISO
- Bmpr1a (bone morphogenetic protein receptor, type 1A): acts upstream of or within, IMP (occurs in lung; positively regulates epithelial cell proliferation) PMID:16414041
- Bnc1 (basonuclin zinc finger protein 1): acts upstream of or within, IMP (occurs in cornea epithelium; positively regulates epithelial cell proliferation) PMID:17971852
- C5ar1 (complement component 5a receptor 1): involved in, ISS; IEA; ISO
- Ccl5 (C-C motif chemokine ligand 5): acts upstream of or within, IMP (occurs in colon; positively regulates epithelial cell proliferation) PMID:23696660
- Cyp7b1 (cytochrome P450, family 7, subfamily b, polypeptide 1): acts upstream of or within, IMP (occurs in ventral prostate gland; positively regulates epithelial cell proliferation) PMID:12370428; IMP (occurs in prostate epithelium; positively regulates epithelial cell proliferation) PMID:12370428
- Dab2ip (disabled 2 interacting protein): involved in, ISS
- Dlx5 (distal-less homeobox 5): acts upstream of or within, IGI with Dlx6 (occurs in otocyst epithelium) PMID:16900517
- Dlx6 (distal-less homeobox 6): acts upstream of or within, IGI with Dlx5 (occurs in otocyst epithelium) PMID:16900517
- Egfr (epidermal growth factor receptor): acts upstream of or within, IMP (occurs in esophagus basal epithelium; positively regulates epithelial cell proliferation) PMID:7618084 | involved in, IBA; IEA; ISO
- Epgn (epithelial mitogen): involved in, IDA PMID:11278323
- Erbb2 (erb-b2 receptor tyrosine kinase 2): involved in, IBA; IEA; ISO
- Erbb3 (erb-b2 receptor tyrosine kinase 3): involved in, IBA
- Erbb4 (erb-b2 receptor tyrosine kinase 4): involved in, IBA; ISO
- Esrp1 (epithelial splicing regulatory protein 1): acts upstream of or within, IGI with Esrp2 (occurs in skin; positively regulates epithelial cell proliferation) PMID:26371508 | involved in, IEA
- Esrp2 (epithelial splicing regulatory protein 2): acts upstream of or within, IGI with Esrp1 PMID:26371508 | involved in, IEA
- Eya1 (EYA transcriptional coactivator and phosphatase 1): acts upstream of or within, IMP (occurs in otic placode epithelium; positively regulates epithelial cell proliferation) PMID:16916509
- Fgf1 (fibroblast growth factor 1): acts upstream of or within, IDA (occurs in lung; positively regulates epithelial cell proliferation) PMID:17187775
- Fgf10 (fibroblast growth factor 10): acts upstream of or within, IMP PMID:15958512; IMP (positively regulates epithelial cell proliferation) PMID:15972105; IMP (occurs in gut; positively regulates epithelial cell proliferation) PMID:16956603 | involved in, IEA; ISO
- Fgf2 (fibroblast growth factor 2): acts upstream of or within, IDA (occurs in lung; positively regulates epithelial cell proliferation) PMID:17187775
- Fgf7 (fibroblast growth factor 7): acts upstream of or within, IDA (occurs in lung; positively regulates epithelial cell proliferation) PMID:17187775; ISO PMID:11493558 | involved in, IBA; ISO
- Fgf9 (fibroblast growth factor 9): acts upstream of or within, IDA (occurs in hindgut epithelium; positively regulates epithelial cell proliferation) PMID:16308329; IMP (occurs in hindgut epithelium; positively regulates epithelial cell proliferation) PMID:16308329; IDA (occurs in left lung rudiment epithelium; positively regulates epithelial cell proliferation) PMID:16540513; IDA (occurs in right lung rudiment epithelium; positively regulates epithelial cell proliferation) PMID:16540513
- Fgfr2 (fibroblast growth factor receptor 2): acts upstream of or within, IMP (occurs in urethra of male; positively regulates epithelial cell proliferation) PMID:15843416; IGI with Fgf10 (occurs in submandibular gland primordium epithelium; positively regulates epithelial cell proliferation) PMID:15972105
- Foxe3 (forkhead box E3): acts upstream of or within, IMP (occurs in lens vesicle epithelium; positively regulates epithelial cell proliferation) PMID:16199865; IMP (occurs in lens anterior epithelium; positively regulates epithelial cell proliferation) PMID:16199865
- Foxp1 (forkhead box P1): acts upstream of or within, IGI with Foxp2 (occurs in lung) PMID:17428829
- Foxp2 (forkhead box P2): acts upstream of or within, IGI with Foxp1 (occurs in lung) PMID:17428829
- Gas1 (growth arrest specific 1): acts upstream of or within, IMP (occurs in primary palate epithelium) PMID:17525797
- Grn (granulin): acts upstream of or within, IDA (occurs in trophectoderm; positively regulates epithelial cell proliferation) PMID:15901638 | involved in, IEA; ISO
- Il6 (interleukin 6): acts upstream of or within, IDA (occurs in submandibular gland primordium) PMID:11275690; IMP (occurs in submandibular gland primordium) PMID:11275690
- Itgb3bp (integrin beta 3 binding protein (beta3-endonexin)): acts upstream of or within, IMP PMID:28795467
- Kdr (kinase insert domain protein receptor): acts upstream of or within, IMP (occurs in left lung epithelium; positively regulates epithelial cell proliferation) PMID:16375885; IMP (occurs in right lung epithelium; positively regulates epithelial cell proliferation) PMID:16375885 | involved in, IEA
- Kif3a (kinesin family member 3A): acts upstream of or within, IMP (occurs in epidermis) PMID:21703454; IMP (positively regulates epithelial cell proliferation) PMID:21703454
- Mir205 (microRNA 205): acts upstream of or within, IDA PMID:20103531
- Myc (Myc proto-oncogene, bHLH transcription factor): involved in, ISS; ISO
- Nod2 (nucleotide-binding oligomerization domain containing 2): involved in, IMP PMID:18855982
- Nog (noggin): acts upstream of or within, IGI with Bmp4 (occurs in male reproductive system; positively regulates epithelial cell proliferation) PMID:18028901; IMP (occurs in male reproductive system; positively regulates epithelial cell proliferation) PMID:18028901
- Notch1 (notch 1): acts upstream of or within, IGI with Tcf7l2 (occurs in small intestine crypt of lieberkuhn; positively regulates epithelial cell proliferation) PMID:19251639
- Nr4a3 (nuclear receptor subfamily 4, group A, member 3): involved in, IMP PMID:11784868
- Osr1 (odd-skipped related transcription factor 1): involved in, IGI with Osr2 PMID:19389375; IEA
- Osr2 (odd-skipped related 2): involved in, IMP PMID:19389375; IEA
- Pkhd1 (polycystic kidney and hepatic disease 1): involved in, IMP PMID:20875407
- Smo (smoothened, frizzled class receptor): acts upstream of or within, IMP PMID:19304890
- Sox9 (SRY (sex determining region Y)-box 9): acts upstream of or within, IMP (occurs in cochlear duct epithelium; positively regulates epithelial cell proliferation) PMID:20346939 | involved in, IMP PMID:20103652; IEA
- Tbx1 (T-box 1): acts upstream of or within, IMP (occurs in otocyst epithelium; positively regulates epithelial cell proliferation) PMID:17074316; IMP (occurs in cochlear duct epithelium) PMID:17825816; IMP (occurs in lower jaw incisor enamel organ; positively regulates epithelial cell proliferation) PMID:19233155; IMP (occurs in upper jaw incisor enamel organ; positively regulates epithelial cell proliferation) PMID:19233155; 1 more | involved in, IMP PMID:18231833
- Tbx18 (T-box18): acts upstream of or within, IMP (occurs in ureter; positively regulates epithelial cell proliferation) PMID:16511601
- Tcf7l2 (transcription factor 7 like 2, T cell specific, HMG box): acts upstream of or within, IMP (occurs in small intestine crypt of lieberkuhn; positively regulates epithelial cell proliferation) PMID:19251639 | involved in, ISO
- Tgfa (transforming growth factor alpha): involved in, ISS; IEA; ISO
- Vegfa (vascular endothelial growth factor A): acts upstream of or within, IMP (occurs in left lung epithelium; positively regulates epithelial cell proliferation) PMID:15927453; IMP (occurs in right lung epithelium; positively regulates epithelial cell proliferation) PMID:15927453
- Vhl (von Hippel-Lindau tumor suppressor): acts upstream of or within, IMP PMID:22627278
- Wdr48 (WD repeat domain 48): acts upstream of or within, IMP PMID:24001775
- Wnt5a (WNT family member 5A): acts upstream of or within, IMP (occurs in midgut; positively regulates epithelial cell proliferation) PMID:19100728
- Yap1 (yes-associated protein 1): involved in, IBA; IEA; ISO

Genes annotated directly: involved in, ISO; IEA (5):
- Tacr1 (tachykinin receptor 1)
- Vegfc (vascular endothelial growth factor C)
- Ihh (Indian hedgehog)
- Tgfb1 (transforming growth factor, beta 1)
- Map2k5 (mitogen-activated protein kinase kinase 5)

Genes annotated directly: involved in, ISO (13):
- Atp7a (ATPase, copper transporting, alpha polypeptide)
- Azin1 (antizyme inhibitor 1)
- Ccnd2 (cyclin D2)
- Cdk4 (cyclin dependent kinase 4)
- Esr1 (estrogen receptor 1 (alpha))
- Glul (glutamate-ammonia ligase)
- Hrh3 (histamine receptor H3)
- Htra1 (HtrA serine peptidase 1)
- Id1 (inhibitor of DNA binding 1, HLH protein)
- Pax2 (paired box 2)
- Prl (prolactin)
- Scn5a (sodium channel, voltage-gated, type V, alpha)
- Twist1 (twist basic helix-loop-helix transcription factor 1)

Genes annotated directly: involved in, IEA; ISO (6):
- Bmp5 (bone morphogenetic protein 5)
- Bmp6 (bone morphogenetic protein 6)
- Hras (Hras proto-oncogene, GTPase)
- Igf1 (insulin-like growth factor 1)
- Nme1 (NME/NM23 nucleoside diphosphate kinase 1)
- Nodal (nodal growth differentiation factor)

Further genes annotated to more specific terms (149):
Ghrl, Pdcl3, Gdf2, Mtor, Tincr, Extl3, Ptprn, Xbp1, Il17a, Cdc25a, Cav1, Rreb1, Hmgb2, Cxadr, Fgfr3, Ang5, Reg3a, Ecm1, Adam17, Ghsr, Cdh3, Zfp703, Thbs4, Vash2, Iqgap3,
Mdk, Nf1, Ccl2, Pgf, Rtn4, Fgf18, Eppk1, Sp1, Odam, Nus1, Aggf1, Sema5a, Prox1, Igf2, Pdgfb, Akt1, Hspg2, Agap2, Ptn, Egfl7, Kdm5b, Trp63, Cartpt, Tnf, Cxcl12,
Scg2, Tgm1, Med1, Il10, Hmga2, Btk, Dysf, Adora2b, Hpn, Fgfr1, Prkca, Dicer1, Nr4a1, Mst1, Acvrl1, Srsf6, Pik3cd, Lrg1, Ar, Jcad, Twist2, Ang6, Saal1, Notch2, Pdcd6,
Aplnr, Egr3, Wnt7a, Gata2, B4galt1, Hmox1, Reg1, Ccnd1, Fzd7, Stat5a, Stxbp4, Mydgf, Sox11, Pdpk1, Ccl11, Hdac6, Cldn1, Plxnb3, Cdh13, Has2, Cav2, Vegfb, Cyba, Ctnnb1, Apela,
Il18, Ppp1r16b, Mmp12, Nras, Ang2, Sirt6, Rptor, Prkd2, Tnfaip3, Cdc42, Ang, F3, Plcg1, Reg3g, Agtr1b, Emc10, Wnt3a, Prkd1, Ang4, Stat3, Jun, Apln, Fgfbp1, Rictor, Pold4,
Agtr1a, Zfp580, Ccl24, Vip, Cflar, Htr2b, Gpbar1, Itgb3, Hmgb1, Wnt2, Flt4, Sirt1, Shh, Itga4, Egf, Tgfbr1, Ccl26, Jaml, Ang3, Arg1, Nrarp, Ccr3, Itpr1, Akt3

GO term: positive regulation of epithelial cell proliferation
Any process that activates or increases the rate or extent of epithelial cell proliferation.
Identifier: GO:0050679
Synonyms: up regulation of epithelial cell proliferation; up-regulation of epithelial cell proliferation; upregulation of epithelial cell proliferation
Parent terms: is a positive regulation of cell population proliferation; is a regulation of epithelial cell proliferation
Regulates: positively regulates epithelial cell proliferation
Child terms with annotated genes: positive regulation of endothelial cell proliferation (101); positive regulation of keratinocyte proliferation (17); positive regulation of mammary gland epithelial cell proliferation (8); positive regulation of urothelial cell proliferation (1); positive regulation of epithelial cell proliferation involved in wound healing (10); positive regulation of epithelial cell proliferation involved in lung morphogenesis (7); positive regulation of epithelial cell proliferation involved in prostate gland development (3); positive regulation of synoviocyte proliferation (3); positive regulation of cholangiocyte proliferation (4); positive regulation of granulosa cell proliferation (1); positive regulation of type B pancreatic cell proliferation (3); positive regulation of acinar cell proliferation (1); positive regulation of hepatocyte proliferation (14); positive regulation of lens epithelial cell proliferation (2)
